Organism: Homo sapiens
Source: Harmonizome dataset GO Biological Process Annotations 2015
Set type: biological process

Genes (75):
- ADAMTS18 (ADAM metallopeptidase with thrombospondin type 1 motif 18)
- ALDH1A2 (aldehyde dehydrogenase 1 family member A2)
- ARHGAP35 (Rho GTPase activating protein 35)
- B9D1 (B9 domain containing 1)
- BBS7 (Bardet-Biedl syndrome 7)
- BCL11B (BCL11 transcription factor B)
- BLOC1S3 (biogenesis of lysosomal organelles complex 1 subunit 3)
- BMP6 (bone morphogenetic protein 6)
- BMPR1B (bone morphogenetic protein receptor type 1B)
- CDKN1C (cyclin dependent kinase inhibitor 1C)
- CHRDL1 (chordin like 1)
- CRYBA4 (crystallin beta A4)
- CRYBB2 (crystallin beta B2)
- CRYGC (crystallin gamma C)
- CYP1A1 (cytochrome P450 family 1 subfamily A member 1)
- FGF10 (fibroblast growth factor 10)
- FKBP8 (FKBP prolyl isomerase 8)
- FOXC1 (forkhead box C1)
- FOXC2 (forkhead box C2)
- FOXE3 (forkhead box E3)
- FOXP2 (forkhead box P2)
- FZD5 (frizzled class receptor 5)
- GAS1 (growth arrest specific 1)
- GDF3 (growth differentiation factor 3)
- GPD2 (glycerol-3-phosphate dehydrogenase 2)
- GRHL2 (grainyhead like transcription factor 2)
- HES5 (hes family bHLH transcription factor 5)
- HIPK1 (homeodomain interacting protein kinase 1)
- HIPK2 (homeodomain interacting protein kinase 2)
- HSF4 (heat shock transcription factor 4)
- IFT54 (intraflagellar transport 54)
- IFT88 (intraflagellar transport 88)
- KLF4 (KLF transcription factor 4)
- MAB21L1 (mab-21 like 1)
- MAB21L2 (mab-21 like 2)
- MEIS2 (Meis homeobox 2)
- MITF (melanocyte inducing transcription factor)
- MTERF4 (mitochondrial transcription termination factor 4)
- MYF5 (myogenic factor 5)
- NES (nestin)
- PAX2 (paired box 2)
- PAX6 (paired box 6)
- PITX2 (paired like homeodomain 2)
- PKNOX1 (PBX/knotted 1 homeobox 1)
- PPP1R13L (protein phosphatase 1 regulatory subunit 13 like)
- PRSS56 (serine protease 56)
- RAB18 (RAB18, member RAS oncogene family)
- RAB3GAP1 (RAB3 GTPase activating protein catalytic subunit 1)
- RARA (retinoic acid receptor alpha)
- RARG (retinoic acid receptor gamma)
- RAX (retina and anterior neural fold homeobox)
- RBP4 (retinol binding protein 4)
- RCN1 (reticulocalbin 1)
- RDH10 (retinol dehydrogenase 10)
- RPGRIP1L (RPGRIP1 like)
- RXRA (retinoid X receptor alpha)
- SALL2 (spalt like transcription factor 2)
- SCO2 (synthesis of cytochrome C oxidase 2)
- SH3PXD2B (SH3 and PX domains 2B)
- SHH (sonic hedgehog signaling molecule)
- SHROOM2 (shroom family member 2)
- SIX3 (SIX homeobox 3)
- SKI (SKI proto-oncogene)
- SLC25A25 (solute carrier family 25 member 25)
- SLC39A5 (solute carrier family 39 member 5)
- SMOC1 (SPARC related modular calcium binding 1)
- SOX2 (SRY-box transcription factor 2)
- TGFB2 (transforming growth factor beta 2)
- TULP3 (TUB like protein 3)
- TWSG1 (twisted gastrulation BMP signaling modulator 1)
- VAX1 (ventral anterior homeobox 1)
- VEGFA (vascular endothelial growth factor A)
- WDPCP (WD repeat containing planar cell polarity effector)
- WDR19 (WD repeat domain 19)
- WT1 (WT1 transcription factor)

Set: eye development
The process whose specific outcome is the progression of the eye over time, from its formation to the mature structure. The eye is the organ of sight. (Gene Ontology, GO_0001654)
Link: http://amigo.geneontology.org/amigo/term/GO:0001654
